Relations of Homo sapiens FAU in MSigDB transcription factor motif sets, through Pathway Commons

FAU has its expression controlled by E2F1; E4F1; FOXM1; SPI1.